Gene set: cockayne
Species: Homo sapiens
Database: Harmonizome dataset GeneRIF Biological Term Annotations
Set type: biological term
Association: gene-biological term associations from literature-supported statements describing functions of genes
Measurement: association by literature curation

Genes (14):
- APEX1 (apurinic/apyrimidinic endodeoxyribonuclease 1)
- BRCA1 (BRCA1 DNA repair associated)
- ERCC1 (ERCC excision repair 1, endonuclease non-catalytic subunit)
- ERCC2 (ERCC excision repair 2, TFIIH core complex helicase subunit)
- ERCC3 (ERCC excision repair 3, TFIIH core complex helicase subunit)
- ERCC4 (ERCC excision repair 4, endonuclease catalytic subunit)
- ERCC5 (ERCC excision repair 5, endonuclease)
- ERCC6 (ERCC excision repair 6, chromatin remodeling factor)
- ERCC8 (ERCC excision repair 8, CSA ubiquitin ligase complex subunit)
- GTF2H5 (general transcription factor IIH subunit 5)
- JUN (Jun proto-oncogene, AP-1 transcription factor subunit)
- NEIL1 (nei like DNA glycosylase 1)
- NR2C2 (nuclear receptor subfamily 2 group C member 2)
- PGBD3 (piggyBac transposable element derived 3)
